CSL-Notch-Mastermind transcription factor complex
Sus scrofa, Gene Ontology annotations

A DNA-binding transcription factor complex consisting of CSL and mastermind proteins in complex with the cleaved, intracellular domain of Notch. It is required for both repression and activation of Notch target genes.

Identifier: GO:1990433
Synonyms: CSL-NotchIC-MASTERMIND complex
Parent terms: is a RNA polymerase II transcription regulator complex
Aspect: cellular component
Evidence codes: IEA electronic annotation

Genes annotated directly (2):
- NOTCH1 (notch receptor 1): part of, IEA
- MAML1 (mastermind like transcriptional coactivator 1): part of, IEA
